DDHD1 (Homo sapiens): relations recorded in MSigDB transcription factor motif sets

DDHD1 has its expression controlled by ELK1; MYOG.